# vesicoureteral reflux

Organism: Homo sapiens
Source: Harmonizome dataset HPO Gene-Disease Associations
Set type: phenotype
Association: gene-phenotype associations by mapping disease genes to disease phenotypes
Measurement: association by data aggregation

A ureteral disease characterized by backward flow of urine from the urinary bladder into the ureter. (Human Disease Ontology, DOID_9620)

Genes (68):
- ACTG2 (actin gamma 2, smooth muscle)
- ALMS1 (ALMS1 centrosome and basal body associated protein)
- ARNT2 (aryl hydrocarbon receptor nuclear translocator 2)
- ARVCF (ARVCF delta catenin family member)
- ASXL1 (ASXL transcriptional regulator 1)
- ATRX (ATRX chromatin remodeler)
- BAZ1B (bromodomain adjacent to zinc finger domain 1B)
- CCBE1 (collagen and calcium binding EGF domains 1)
- CCNQ (cyclin Q)
- CHD7 (chromodomain helicase DNA binding protein 7)
- CHRM3 (cholinergic receptor muscarinic 3)
- CLIP2 (CAP-Gly domain containing linker protein 2)
- COL18A1 (collagen type XVIII alpha 1 chain)
- COMT (catechol-O-methyltransferase)
- EFEMP2 (EGF-like fibulin extracellular matrix protein 2)
- EHMT1 (euchromatic histone lysine methyltransferase 1)
- ELN (elastin)
- EXT1 (exostosin glycosyltransferase 1)
- EYA1 (EYA transcriptional coactivator and phosphatase 1)
- FBLN5 (fibulin 5)
- FGFR2 (fibroblast growth factor receptor 2)
- FLNA (filamin A)
- FUZ (fuzzy planar cell polarity protein)
- GATA3 (GATA binding protein 3)
- GP1BB (glycoprotein Ib platelet subunit beta)
- GTF2I (general transcription factor IIi)
- GTF2IRD1 (GTF2I repeat domain containing 1)
- HDAC8 (histone deacetylase 8)
- HIRA (histone cell cycle regulator)
- HOXA13 (homeobox A13)
- HOXD13 (homeobox D13)
- HPSE2 (heparanase 2 (inactive))
- JAG1 (jagged canonical Notch ligand 1)
- KANSL1 (KAT8 regulatory NSL complex subunit 1)
- LIMK1 (LIM domain kinase 1)
- LRIG2 (leucine rich repeats and immunoglobulin like domains 2)
- MBTPS2 (membrane bound transcription factor peptidase, site 2)
- MNX1 (motor neuron and pancreas homeobox 1)
- NIPBL (NIPBL cohesin loading factor)
- PAX2 (paired box 2)
- PIGA (phosphatidylinositol glycan anchor biosynthesis class A)
- PIGN (phosphatidylinositol glycan anchor biosynthesis class N)
- PIGO (phosphatidylinositol glycan anchor biosynthesis class O)
- RAD21 (RAD21 cohesin complex component)
- RARB (retinoic acid receptor beta)
- RECQL4 (RecQ like helicase 4)
- RFC2 (replication factor C subunit 2)
- ROBO2 (roundabout guidance receptor 2)
- RPL11 (ribosomal protein L11)
- SALL1 (spalt like transcription factor 1)
- SALL4 (spalt like transcription factor 4)
- SEMA3E (semaphorin 3E)
- SETBP1 (SET binding protein 1)
- SHANK3 (SH3 and multiple ankyrin repeat domains 3)
- SIX1 (SIX homeobox 1)
- SIX5 (SIX homeobox 5)
- SMC1A (structural maintenance of chromosomes 1A)
- SMC3 (structural maintenance of chromosomes 3)
- SOX17 (SRY-box transcription factor 17)
- STAMBP (STAM binding protein)
- STRA6 (signaling receptor and transporter of retinol STRA6)
- TBL2 (transducin beta like 2)
- TBX1 (T-box transcription factor 1)
- TNXB (tenascin XB)
- TP63 (tumor protein p63)
- TRPS1 (transcriptional repressor GATA binding 1)
- UFD1 (ubiquitin recognition factor in ER associated degradation 1)
- VANGL1 (VANGL planar cell polarity protein 1)

Link: http://compbio.charite.de/hpoweb/showterm?id=HP:0000076
